Organism: Rattus norvegicus
Source: miEAA, miRTarBase mature

microRNAs (1):
- rno-miR-29a-3p

microRNA set: Bak1
